# Sppl2a

Organism: Mus musculus
Source: miEAA, miRTarBase mature

microRNAs (11):
mmu-miR-149-5p, mmu-miR-1896, mmu-miR-1950, mmu-miR-298-5p, mmu-miR-3064-5p, mmu-miR-3085-3p, mmu-miR-3087-3p, mmu-miR-3470b, mmu-miR-5101, mmu-miR-669b-5p, mmu-miR-709
